# cellular response to acidic pH

Organism: Homo sapiens
Source: Harmonizome dataset GO Biological Process Annotations 2025
Set type: biological process
Association: gene-biological process associations from curated gene annotations
Measurement: association by literature curation

Any process that results in a change in state or activity of a cell (in terms of movement, secretion, enzyme production, gene expression, etc.) as a result of a pH stimulus with pH < 7. pH is a measure of the acidity or basicity of an aqueous solution. (Gene Ontology, GO_0071468)

Genes (14):
CHORDC1 KCNK3 KCNK4 KCNK9 PKD1L3 PKD2L1 RAB11FIP5 RAB43 SCNN1A SCNN1B SCNN1D SCNN1G SLC9A1 TRPV1

Link: http://amigo.geneontology.org/amigo/term/GO:0071468
